JAK-STAT signaling pathway
Rattus norvegicus, miEAA, KEGG mature

microRNAs (18):
- rno-miR-16-5p
- rno-miR-34a-5p
- rno-miR-17-5p
- rno-miR-19b-3p
- rno-miR-124-3p
- rno-miR-322-5p
- rno-miR-18a-5p
- rno-miR-26b-5p
- rno-miR-106b-5p
- rno-miR-98-5p
- rno-miR-29a-3p
- rno-miR-1-3p
- rno-let-7a-5p
- rno-miR-29c-3p
- rno-miR-384-5p
- rno-miR-34a-3p
- rno-miR-30c-1-3p
- rno-miR-15b-5p
